Relations of Homo sapiens TEX47 in curated interaction databases, through Pathway Commons

TEX47 interacts with MEOX2 (BioGRID) [PMID 32296183].